Organism: Homo sapiens
Source: Harmonizome dataset NURSA Protein Complexes
Set type: protein complex
Association: protein-protein complex associations by identification of protein in complex recovered using IP-MS
Measurement: protein complex by immuno-precipitation followed by mass spectrometry

Genes (189):
ACTB, ACTG1, ACTL6A, ALDOA, ALPI, ALX1, ALYREF, ASAP2, ATP5F1A, ATP5F1B, CAST, CBLN4, CCT3, CCT4, CDC5L, CDKL5, CDSN, CLCF1, CSNK1G2-AS1, CSTA, DCD, DDB1, DDX18, DDX21, DDX27,
DDX5, DDX52, DHX15, DHX9, DKC1, DSG1, DSP, EBNA1BP2, EEF1A1, EEF1G, EIF4A1, ENO1, EXOSC1, EXOSC10, EXOSC2, EXOSC4, EXOSC9, FBXL2, FEN1, FHL2, FHL3, FIS1, FLG2, FLNA, FRMPD3,
GAPDH, GTF2I, H1-6, H2AZ2, H2BC10, H2BC13, H4C1, HDAC1, HNRNPK, HNRNPU, HOXD3, HRNR, HSP90AA1, HSP90AB1, HSPA1A, HSPA1L, HSPA5, HSPA6, HSPA8, HSPB1, HSPD1, IARS1, IDH3B, JUP, KANK2,
KCNK12, KIAA0408, LCN1, LMNA, LSM8, LYZ, MAD1L1, MDC1, MKI67, MROH9, MTREX, MYH9, MYL12B, NAT10, NFIC, NHP2, NLRP5, NOLC1, NOP2, NOP56, NOP58, NPM1, NUCLEOLIN, NUMA1, PARD6G,
PARP1, PBRM1, PCBP1, PCBP2, PCMT1, PCMTD1, PDCD11, PERP, PGAM5, PHB1, PHB2, PIK3C2A, PKM, POLDIP3, POLR1A, POLR1C, POLR1E, POLR1G, POLR2E, PRAMEF25, PRDX2, PRPF19, PRPF6, PTBP3, RAB37,
RBBP4, RBM15, RBM25, RFC1, RFC2, RPL10A, RPL11, RPL12, RPL13, RPL13A, RPL17, RPL18, RPL21, RPL23A, RPL24, RPL27, RPL3, RPL31, RPL34, RPL7, RPL7A, RPL8, RPLP0, RPS13, RPS14,
RPS16, RPS18, RPS2, RPS23, RPS3A, RPS4X, RPS6, RPS8, RPS9, RUVBL1, RUVBL2, SEC61G, SHROOM3, SLC35F5, SLTM, SMARCE1, SNX25, SPTY2D1, SYNCRIP, SYNE2, TARDBP, TBL3, TCOF1, TMEM109, TOP1MT,
TOP2A, TOP2B, TUBA1C, TUBA4A, TUBA8, TUBB, TUBB4B, UBQLN1, UNC13B, VDAC1, VDAC2, WDR36, XRCC6, ZNF814

Gene set: EPI-1970-1 (MAP1LC3A)
